Organism: Macaca mulatta
Source: Gene Ontology annotations
Aspect: molecular function
Evidence codes: IEA electronic annotation

Genes annotated directly (1):
- GLRA1 (glycine receptor alpha 1): enables, IEA

GO term: taurine binding
Binding to taurine.
Identifier: GO:0030977
Parent terms: is a alkanesulfonate binding
